microRNA set: adult walking behavior
Species: Mus musculus
Database: miEAA, miRPathDB GO Biological process mature

microRNAs (1):
mmu-miR-211-5p
